# Childhood Gliomatosis Cerebri

Organism: Homo sapiens
Source: Harmonizome dataset DisGeNET Gene-Disease Associations
Set type: disease
Association: gene-disease associations curated from genetic association studies
Measurement: genetic association by data aggregation from genome-wide association and other genetic association studies

Genes (9):
FGFR4, INA, IDH1, PTEN, TP53, BRAF, TNC, MSH6, CD44

Link: https://www.disgenet.org/browser/0/1/0/C3897070
